Organism: Mus musculus
Source: MSigDB 2026.2.Mm, GO biological process

Members (12):
Acvrl1, Dsg2, Foxj2, Id1, Jag1, Notch4, Rhob, S1pr3, Tgfbr1, Vegfa, Vhl, Zeb1

Gene list: GOBP_NEGATIVE_REGULATION_OF_ENDOTHELIAL_CELL_DIFFERENTIATION
negative regulation of endothelial cell differentiation
Exact source: GO:0045602
